forelimb digit 5 metacarpus pre-cartilage condensation
Mus musculus, Alliance of Genome Resources curated wild-type expression

Identifier: EMAPA:17722
Parent terms: is a metacarpus pre-cartilage condensation; part of forelimb digit 5 mesenchyme
Aspect: anatomical structure

Genes expressed here (1):
- Sox9 (SRY (sex determining region Y)-box 9): (TS21, RNA in situ) PMID:20034107
